# Attention Deficit Disorder

Organism: Homo sapiens
Source: DisGeNET, all sources
Class: Mental or Behavioral Dysfunction

Score 0.3 or more (22):
SLC6A3, ADGRL3, CHRNB2, DRD4, TACR1, GIT1, DRD2, GRM7, STS, CHRNA4, CNR1, COMT, DRD5, FGD1, GRM1, GRM5, GRM8, PTPRD, CIC, CALY, AS3MT, TPH2

Score 0.1 to 0.3 (17):
- BDNF (brain derived neurotrophic factor)
- MECP2 (methyl-CpG binding protein 2)
- PTCHD1 (patched domain containing 1)
- CREBBP (CREB binding lysine acetyltransferase)
- CSNK1D (casein kinase 1 delta)
- BRINP1 (BMP/retinoic acid inducible neural specific 1)
- DDC (dopa decarboxylase)
- GRIN2B (glutamate ionotropic receptor NMDA type subunit 2B)
- LGALS3 (galectin 3)
- NTRK2 (neurotrophic receptor tyrosine kinase 2)
- PER1 (period circadian regulator 1)
- SNAP25 (synaptosome associated protein 25)
- THRB (thyroid hormone receptor beta)
- THRSP (thyroid hormone responsive)
- VEGFA (vascular endothelial growth factor A)
- CDK5R1 (cyclin dependent kinase 5 regulatory subunit 1)
- HDAC5 (histone deacetylase 5)

Score below 0.1, mostly text-mined (84):
- ADD2 (adducin 2)
- APOE (apolipoprotein E)
- NR3C1 (nuclear receptor subfamily 3 group C member 1)
- PTEN (phosphatase and tensin homolog)
- DTNBP1 (dystrobrevin binding protein 1)
- ADRA2A (adrenoceptor alpha 2A)
- AGA (aspartylglucosaminidase)
- AGT (angiotensinogen)
- NR0B1 (nuclear receptor subfamily 0 group B member 1)
- AKT1 (AKT serine/threonine kinase 1)
- APP (amyloid beta precursor protein)
- BCHE (butyrylcholinesterase)
- CACNA1C (calcium voltage-gated channel subunit alpha1 C)
- CD38 (CD38 molecule)
- CHRNA7 (cholinergic receptor nicotinic alpha 7 subunit)
- CLTA (clathrin light chain A)
- CSF2 (colony stimulating factor 2)
- DBH (dopamine beta-hydroxylase)
- GJB2 (gap junction protein beta 2)
- GUCY2C (guanylate cyclase 2C)
- GUCY2D (guanylate cyclase 2D, retinal)
- HCRT (hypocretin neuropeptide precursor)
- HPRT1 (hypoxanthine phosphoribosyltransferase 1)
- IFNG (interferon gamma)
- IL2 (interleukin 2)
- IL6 (interleukin 6)
- INS (insulin)
- ITPA (inosine triphosphatase)
- LAIR1 (leukocyte associated immunoglobulin like receptor 1)
- LAMC2 (laminin subunit gamma 2)
- MSMB (microseminoprotein beta)
- NF1 (neurofibromin 1)
- NTF3 (neurotrophin 3)
- SERPINA1 (serpin family A member 1)
- PIK3CA (phosphatidylinositol-4,5-bisphosphate 3-kinase catalytic subunit alpha)
- PIK3CB (phosphatidylinositol-4,5-bisphosphate 3-kinase catalytic subunit beta)
- PIK3CD (phosphatidylinositol-4,5-bisphosphate 3-kinase catalytic subunit delta)
- PIK3CG (phosphatidylinositol-4,5-bisphosphate 3-kinase catalytic subunit gamma)
- POMC (proopiomelanocortin)
- PSPN (persephin)
- PSPH (phosphoserine phosphatase)
- PTPRC (protein tyrosine phosphatase receptor type C)
- PTPRG (protein tyrosine phosphatase receptor type G)
- REG1A (regenerating family member 1 alpha)
- CCL11 (C-C motif chemokine ligand 11)
- SLC6A8 (solute carrier family 6 member 8)
- STXBP3 (syntaxin binding protein 3)
- THBS3 (thrombospondin 3)
- TPO (thyroid peroxidase)
- ZMYM2 (zinc finger MYM-type containing 2)
- GNPAT (glyceronephosphate O-acyltransferase)
- BHLHE40 (basic helix-loop-helix family member e40)
- TGM5 (transglutaminase 5)
- CARTPT (CART prepropeptide)
- RIDA (reactive intermediate imine deaminase A)
- CACNG2 (calcium voltage-gated channel auxiliary subunit gamma 2)
- SLC9A6 (solute carrier family 9 member A6)
- NRG3 (neuregulin 3)
- OTP (orthopedia homeobox)
- SMUG1 (single-strand-selective monofunctional uracil-DNA glycosylase 1)
- DISC1 (DISC1 scaffold protein)
- IGHV3OR16-7 (immunoglobulin heavy variable 3/OR16-7 (pseudogene))
- IGHV3-69-1 (immunoglobulin heavy variable 3-69-1 (pseudogene))
- NT5C (5', 3'-nucleotidase, cytosolic)
- DNAJC12 (DnaJ heat shock protein family (Hsp40) member C12)
- NDRG2 (NDRG family member 2)
- KIDINS220 (kinase D interacting substrate 220)
- NUFIP2 (nuclear FMR1 interacting protein 2)
- NTPCR (nucleoside-triphosphatase, cancer-related)
- SLC39A13 (solute carrier family 39 member 13)
- ZNF804A (zinc finger protein 804A)
- BTBD9 (BTB domain containing 9)
- THEM4 (thioesterase superfamily member 4)
- BPIFA2 (BPI fold containing family A member 2)
- C9orf72 (C9orf72-SMCR8 complex subunit)
- SLC9A9 (solute carrier family 9 member A9)
- LOC390714
- MIR142 (microRNA 142)
- MIR34B (microRNA 34b)
- MIR34C (microRNA 34c)
- MIR378A (microRNA 378a)
- LOC102723407 (immunoglobulin heavy variable 4-38-2-like)
- LOC102724971 (putative V-set and immunoglobulin domain-containing-like protein IGHV4OR15-8)
- LOC105379528

UMLS: C0041671
